Organism: Mus musculus
Source: TransmiR v3, literature

Regulated microRNAs, direction not stated (2):
- mmu-mir-132: PMID 20307261
- mmu-mir-212: PMID 20307261

Transcription factor: Msk (salt inducible kinase 1)
